# H3K27me3_iPS-15b

Organism: Homo sapiens
Source: Harmonizome dataset Roadmap Epigenomics Histone Modification Site Profiles
Set type: histone modification site profile
Association: gene-histone modification site profile associations by modification of histone near gene in cell or tissue
Measurement: histone DNA-binding by ChIP-seq

Genes (1109):
FGL2, TBX4, NPY2R, DOCK5, STARD5, TAT, SYPL1, CRACR2A, THOC7, MAOB, EDEM1, PID1, SGIP1, MAP3K5, CCDC178, DPY19L2P4, CCSER1, OLFM3, PTGS2, FAM167A, NFE2, ASAP1, TIMP3, OAS3, MPP3,
JUNB, HVCN1, DOC2B, OSTF1, ZNF382, MTUS1, PREX1, MGLL, HENMT1, CPNE2, CIITA, MGAT5B, C8orf48, HIP1, CHPF, GXYLT1, COL25A1, TPD52L1, NKG7, LOC100192426, RNASE10, LMF1, SLC4A10, LAMB2P1, AMFR,
CDIP1, NOXO1, DIAPH2, PODN, DENND5B, LRRC3, EPHA5, P2RX4, JMJD7-PLA2G4B, STARD8, CST6, CLSTN1, SLC12A8, KCNK5, DPY19L2P2, AK4, SORCS2, IL1R2, ST8SIA1, PWWP3B, SACK1B, SPTAN1, EGFEM1P, BEND4, MIR4520-2,
HCN3, SCARA5, SGK3, FBLL1, STX1A, GPX7, B4GALT1, EPHB6, SPTBN4, ITGB8, SESTD1, WASH2P, ITGA1, SP5, DRD4, PCDH7, ACER2, GIPC2, PDE2A, IL17RA, ASXL3, SMTN, LOC643802, KCNT1, ST8SIA6,
KLC3, CYBRD1, FSIP2, TM7SF3, CRISP2, FLT1, MBNL1, ANKRD44, CPLX4, MKX, TMEM98, GRM6, ST6GALNAC3, PDK1, BAG2, PTGER4, CA13, PRR5, ELOVL7, ADAM5, FAM171A1, SLC35F4, RASEF, ENTPD4, CA7,
SIGIRR, SHISA3, UBE2J1, SLC66A1, NEUROG2, GABRA2, DDHD2, FAS, PTPDC1, RBM11, TGFB3, DNMBP, ITPR3, PDE1C, SORD, DBNDD2, ARSG, CYS1, ENTPD5, GOLGA8A, PDK3, MAP3K15, SLC24A4, PRR5-ARHGAP8, SYNE1,
MME, CRAMP1, LOC285626, MAN1A1, SPMIP7, USP24, TMPPE, HDHD5-AS1, HLA-H, PPARGC1A, FOXP2, SFXN5, RASL10A, RHBDL3, PI4K2B, ZNF37BP, SLC25A51, ODF1, CTNND2, FUT9, GID4, GUCY1A1, MIR575, CDH7, GLRX3,
TSPYL5, MCMDC2, STK17B, NANP, GNAS, PLA2G15, RNF103, KLHL25, RAMP2, ADRB1, TMEM229A, LOC100270804, MACROH2A1, RAB27B, PABPC4L, NCAM1, TMPRSS2, GRB10, CIBAR1-DT, EFHD2, TRPC6, GSTO1, ACADL, COBLL1, DEXI,
TNFSF12-TNFSF13, DAB2, CCDC50, RTL8B, CD82, PKP2, KANSL3, MTURN, EREG, ERRFI1, TMEM88, DNAJC1, PROC, GIMAP4, ADAMTS18, PBX4, TRIM32, RIPOR2, TP53INP1, IAH1, P4HA2, ZNF347, ASIC2, CSPG4, GSAP,
AGFG2, CNTNAP4, ZP3, KCTD17, MPZ, ADPRH, OR1F2P, GPR158, SLC7A6, CGRRF1, TEX30, ABTB1, SHISAL2A, GMCL2, LRRC25, PTGDR, SLC24A3, CD177, GALNTL6, SLC16A10, SLC43A1, SSTR5, LOC407835, TGFBR1, ARHGEF26,
FXYD7, DCAF12L2, PIP4K2A, SPDYA, QPCT, FUCA1, CHN2, HCRTR1, LARGE2, TSPAN3, EPHX4, SMYD3, CFAP69, IGFBP5, PLS1, STOX2, B4GALNT3, MYCL, LPGAT1, MAP1A, PCDHAC2, ARHGAP40, TAFA5, SYNGR1, LOC100288974,
MIR4795, LRRC56, NLGN2, CLUH, DCC, LIPG, MEOX2, DIABLO, VWC2, JMJD7, KLHL23, MVB12B, CXCL5, APBB2, SHISAL2B, ANGPTL4, PLPPR1, KCNJ8, EIF5A2, ADAMTS20, ICAM2, GPR12, LOC730101, CECR7, PRDM9,
TMEM97, S100B, CR1L, TBC1D8, CISD3, MRAP2, DYNLT5, DENND1B, LMO2, TENT5A, MSI1, ROCK1, LAP3, CSRP1, TOMM20L, SNTA1, SAMD5, COQ2, GFRA3, DKK2, CCDC13, MARCHF1, UNC45B, SLC1A4, LANCL3,
DPP4, RASIP1, LINC00652, CD300LD, MYLK, CD38, RAB11FIP3, COMP, ARHGEF7, RNF141, CNNM2, DOK4, PLEC, NDNF, SERPINE2, FOLH1, SPATS2L, LOC155060, CTTNBP2, NPR3, ABCC13, MIR1179, GORASP1, TAF7L, TLCD5,
TNFRSF11A, C2CD2L, GLB1, PLAU, CFAP221, AKAP7, HHIP, TMEM235, SGK1, CYP2J2, TMBIM1, LILRB2, EMILIN2, LRIG3, NUP210, GNPDA2, LBR, MXRA5, BICC1, ARID5B, SLC43A2, CFD, NKIRAS1, MOXD1, LILRB5,
GPR27, NHSL3, GRHL2, SLC25A24, CRIP3, AHR, KRTDAP, SLC22A16, ERBB4, SEC31B, P2RX5, MIR4792, SP8, FOXI2, RNF2, WNT2, SERPINB6, FDX1, TICAM1, RARRES1, HCN1, GABRA4, E2F5, PXYLP1, LRRK2,
MYO1D, CMTM8, MIR149, HSPA7, C4orf36, SYCP2, FFAR4, CXorf65, BLVRA, FOXI3, PLXNA2, POLB, PABPC3, LGI1, PTHLH, SLC16A11, STXBP5, DRD5, CERS1, TMEM171, HELT, CDO1, SNTB2, EXT1, LACRT,
NGF, RHOBTB1, CYTH3, MLXIP, RHPN1-AS1, RBP7, SYNC, P2RX5-TAX1BP3, OXCT1, STAC, LOC728989, ZNF529, IRAG1-AS1, ATP1B2, CHDH, CLIP2, RADX, OSBPL10, FABP3, RNF217-AS1, SOWAHD, SEMA3E, MYLK-AS1, TAGLN2, FANCE,
HLTF, CCS, CD47, MYO1B, KCTD8, LIN7A, ROR2, NALCN, SOS2, SLC6A3, CPAMD8, SNX18, MCHR2, INHA, KCNN3, SLC2A8, C12orf56, TACR3, BATF, NECAB1, PPM1F, CNTNAP2, PINK1, STMN2, ADORA2B,
SEMA4F, SCARF1, KLHL32, AMPH, MFHAS1, ADAMTS16, TMEM154, ANGPT4, C11orf96, TTC28, PODXL2, RELN, ERVMER34-1, SMIM10, FRAT1, RNF150, RNF32, OPCML, SLC4A5, PLPPR5, PNOC, TGM5, LOC100288846, RIC3, OTOP1,
ADCY9, ZMYND15, AHCY, TXNIP, C6orf118, BTNL3, SLC47A1, SNED1, FGF10, F13A1, FZD4, VWDE, TMEM117, CLTB, FBLN5, CMTM7, SUSD3, CFAP43, USP13, SLC26A8, KBTBD11, CHRNA4, SGCE, LRRC8E, CIART,
SFN, IDH3A, ZNF385B, EMX2OS, MDFIC, LINC01600, MIR152, SEPTIN6, DNAAF9, TMEM70, SLC30A4, NOTCH2NLA, RGS10, NIPAL2, MCIDAS, FRMPD4, TRAF5, CHD5, SLC40A1, CMYA5, LAMC3, TRAF3, RNF32-DT, TSPAN13, ASRGL1,
ENTHD1, IDE, LOC339529, ATP8B1, DCLK1, MFSD6L, DTNB, PER2, PCOLCE2, FAM151B, TREML4, SST, COLCA1, PTPRN2, USP2, KIAA1210, LTBR, RASAL1, LVRN, PLEKHF1, CPA2, NPNT, ELOVL4, SEC14L2, SEMA3C,
HSPA4L, CCDC149, ZNF284, ULK2, GALNT13, ADAM19, SMAGP, GAS7, GPR39, DEFB134, BPNT2, TUBB4A, CNNM1, TRAF1, GPR135, TGFA, KCNIP4, CFAP57, GCKR, AGO4, IL10RA, ME1, NHLRC1, HAAO, ERAP1,
RHOD, ETNPPL, SLC5A7, TTC21A, TMEM108, MCM3AP-AS1, TRIM47, CAVIN1, FBLN2, OLFM1, STK10, C2CD4D, TRPA1, NACA2, EVC, KANK3, APOA5, NATD1, STEAP4, LAMA2, HAPLN3, ATPAF2, SLC25A43, RAD51C, B3GNT5,
KLHL13, RIBC2, GPR83, ECHDC1, LOC648987, BAIAP2, GDF1, COX6B2, CDCA7, EXPH5, ZNF83, JAG2, LYPD3, PPIC, IL20RA, ADAP1, COL11A1, ADAM12, CPA1, PIP5K1B, DDX60, CRYGD, LMLN, TRIM58, NIPSNAP3B,
LCLAT1, EGR2, CHRNA7, HESX1, AGTR1, FLT3LG, RAPGEF5, MGC2889, GPR155, TMEM233, ROBO2, OPRK1, PTENP1, GALNT10, HMX3, RIMS1, PLK5, FBXO41, RPS6KA2, TBX3, IFT54, ABHD17C, SOWAHB, TSPAN7, RHBG,
KRT222, CYFIP1, PPFIBP1, ZFP3, LRATD1, VSTM2L, LSS, TSPO, PCDH10, UNC5D, AGAP11, PLBD1, GRIN2D, DERA, ZNF600, OBSL1, NKRF, RND3, MC3R, PGF, PDGFRL, C8orf34, FLJ33534, ATP6V0E2, CHRNA5,
DLK2, GJD2, ONECUT2, CDH18, KCNMA1, VPS37B, SNPH, RAB3C, TMEM151A, HMGCLL1, GRIA2, KCNC4, MYO15B, PPARD, DGKI, PHETA1, STX2, ADAM11, VAMP1, KCNMB2, STEAP2, NDRG1, MMP17, CDS1, CNTN4,
CT62, POGLUT3, MIR320B1, UNC5C, SPOCK3, TEC, C3orf70, TVP23A, LRRC8C, SPA17, ZFPM2, BCKDK, ITGAV, SLC27A2, MAFB, SNAP91, RUFY4, PAQR8, RAB37, DRC9, B3GNT1, TNRC18, TFAP2D, ENTPD3, SLC46A3,
AMOT, WNT5A, MAP7D2, RASGRF1, NDP, TMEM95, ENTREP1, SLC6A15, ADGB, PDZRN4, GPC3, LRRC20, NPB, FBN2, ABHD3, LRRC4, ZNF804B, AKR7A3, EDN1, PTGR3, PPP1R13B, TUBA8, HACD2, ACP7, SMC1B,
MAP3K8, ZFR2, NKX6-2, GRM2, CD59, KCNB2, RUBCN, ITPRID2, PNPLA5, LINGO4, S1PR3, LRRCC1, TLCD3A, GEM, ALDH3A1, GRIA4, TMEM47, PLEKHA3, NTSR1, SLC1A3, RGS22, FMN2, PRKCG, SEC14L5, CACNA1G,
MSRB3, PTPRO, DYM, NEBL, CYP2U1, RP9P, INHBA, CDKN3, CRB3, PAG1, CYP4F22, LRRN4, MBP, CCDC8, GNRHR2, TNFRSF10D, RILPL2, SNX22, GBP4, LETM2, OBI1, SLC10A7, BRINP2, SNX16, CALCR,
FNDC8, TSPEAR, MFSD2B, CABCOCO1, KIAA0040, TNFAIP3, ZSWIM2, ARSJ, GNMT, PPM1N, MANSC1, ATXN8OS, EPHA6, NACAD, SLC4A4, AMIGO2, TMEM130, APH1B, HAS2-AS1, RMC1, KAT2B, PXK, KCNIP1, CLSTN3, OSMR,
GLB1L3, CYP1A2, RNF157, POPDC3, ERO1B, NUDT17, LOC283332, CTHRC1, GPM6A, TBXT, NXPE3, PKHD1L1, KREMEN1, PLPP4, ABCC8, POPDC1, KCNK15, NOD1, DNER, LGALS13, OPRD1, DNAH8, CCDC177, BSG, WDR36,
FA2H, SLC46A2, TRPC4, GADD45G, ISOC1, SIAH2, GPR150, TGM2, TTC29, KIF19, ABCG2, MIR4526, EPN3, SAMD15, F2R, SEMA6C, PEG10, RAB40B, TAMM41, GALNT14, CPQ, JPH2, RFX8, RNF222, NUDT19,
LRCH2, PLXND1, LBX1, ERO1A, PTGER2, SLC35G2, PNMT, RNF180, FOXL1, DPY19L2, GYG1, TUBB3, FOXN4, ZNF215, AIRE, ANTXRL, CCDC68, ELAVL3, MYLIP, PLCG2, DHRS4L2, WNT3A, PLCXD3, LAMA1, SULF2,
TBX10, B4GALT7, EPHB1, ALDH4A1, RPL15, KHK, WFDC9, ZNF599, CAP2, HEBP2, CC2D2B, LRFN5, MYOD1, PLLP, BMP8B, GHR, CLPSL2, FBXL16, B4GALNT2, CDKN1B, ELK3, DGKE, PRDX2, DACH2, GLRB,
TMCC2, AMER3, STRBP, ADAMTS15, TANC1, TRIL, RCL1, ITPR2, SYNE2, CHAD, PDE3A, MFSD6, JAM2, MIR4716, CASQ1, TESC, D2HGDH, PAPOLB, OR13J1, NECTIN4, ST8SIA2, CHD1L, GPR139, FZD1, LOC100507634,
AKR7A2, CIMIP5, LRCH1, ARHGAP45, IL10RB, ABTB2, APPL1, ENPEP, TMC6, PRTG, CARNS1, LRRC8C-DT, MGC16275, MKLN1, CD3G, CCDC87, LINC01549, ARRDC2, SPIRE1, ST6GALNAC6, PARP15, RXRG, ADGRB3, SGCZ, PDZRN3,
ALKBH2, QSOX1, AQP3, FSTL3, KRTAP5-10, TMEM121B, MYO3A, ZYG11A, C2orf72, ITPRIPL2, PTN, ARHGEF26-AS1, ANKRD18B, SLC8B1, RAB29, EBNA1BP2, VWC2L, PAPSS1, LOC729506, RBM24, PRR35, PPM1K, MIR4752, NMNAT2, DLG3,
TMEM178A, GAA, CNTLN, ZNF792, RAD51L3-RFFL, MYRF, ASPG, RAB42, DMRTA1, FRMD4B, IDNK, CNKSR2, VLDLR, JMY, ARL10, PEX11B, ZNF843, FZD3, NEK5, SEPTIN11, MARK2P9, PACRG, NLRP6, IL6, XK,
EOGT, EMID1, MIR4290, FYTTD1, OPRM1, AKAP12, PTPRU, SCUBE1, MIR203B, ARHGAP10, SH2D5, FBN1, STK17A, FAM162B, IL36R, VSIG10L, SMAD1, HRC, KLK7, MLNR, SPSB1, TEX22, CD8B, IGFBP3, ZNF860,
C1orf21, SPATA6L, ARFGAP3, SLC15A1, MPPED2, SDK1, ZMYND11, TATDN2, CFAP184, EDNRA, BBOF1, PF4V1, GFOD1, DEPDC1, ZNF883, CILP, LOC100506368, GCH1, CHST11, CDKL1, TNFSF12, TEX14, RAVER2, COPZ2, EEF1DP3,
SMO, MIR4634, GPRASP1, TMPRSS13, ETHE1, RELL1, EPS8L1, GRIA1, PIWIL2
